Organism: Homo sapiens
Source: CellMarker 2.0
Tissue: Lymph node
Condition: normal

Marker genes (1):
- CD34 (CD34 molecule): experiment (PMID 11896068)

Cell type: Endothelial cell, Lymph node
Cell Ontology: CL:0000115
Papers: Increased nm23 immunoreactivity is associated with selective inhibition of systemic tumour cell dissemination. Journal of clinical pathology 2002 (PMID 11896068)
